Organism: Mus musculus
Source: miEAA, GO Annotations indirect mature

microRNAs (41):
mmu-miR-105, mmu-miR-1187, mmu-miR-1198-5p, mmu-miR-136-5p, mmu-miR-140-5p, mmu-miR-149-5p, mmu-miR-1930-5p, mmu-miR-19b-3p, mmu-miR-208a-5p, mmu-miR-224-5p, mmu-miR-291a-3p, mmu-miR-294-3p, mmu-miR-295-3p, mmu-miR-302a-3p, mmu-miR-302b-3p, mmu-miR-302d-3p, mmu-miR-3102-5p, mmu-miR-324-3p, mmu-miR-329-3p, mmu-miR-338-3p, mmu-miR-362-3p, mmu-miR-466a-5p, mmu-miR-466e-5p, mmu-miR-466f-3p, mmu-miR-466i-3p,
mmu-miR-466m-3p, mmu-miR-466o-3p, mmu-miR-466p-5p, mmu-miR-466q, mmu-miR-467f, mmu-miR-511-3p, mmu-miR-511-5p, mmu-miR-532-5p, mmu-miR-541-5p, mmu-miR-664-3p, mmu-miR-669c-3p, mmu-miR-669f-3p, mmu-miR-693-3p, mmu-miR-743a-3p, mmu-miR-743b-3p, mmu-miR-9-5p

microRNA set: negative regulation of viral entry into host cell (GO:0046597)
